# essential tremor 5

Organism: Homo sapiens
Source: Alliance of Genome Resources disease annotations
Evidence codes: IAGP association of genotype and phenotype

An essential tremor that has material basis in heterozygous mutation in the TENM4 gene on chromosome 11q14.1.

Associated genes (1):
- TENM4 (teneurin transmembrane protein 4): implicated, IAGP

Identifier: DOID:0111432
Synonyms: ETM5; hereditary essential tremor 5; TENM4-RELATED CONDITION
Parent terms: is a autosomal dominant disease; is a essential tremor
